# abnormal sympathetic nervous system physiology

Organism: Mus musculus
Source: Mouse Genome Informatics, Mammalian Phenotype annotations of single-gene genotypes

any functional anomaly of the part of the autonomic nervous system that innervates smooth muscle, cardiac muscle and glands and mediates the body's response to stressful situations

Genes whose perturbation gives this phenotype (14):
- Vav3 (vav guanine nucleotide exchange factor 3): Vav3<tm1Xrb>/Vav3<tm1Xrb> PMID:16767097
- Tnnc1 (troponin C, cardiac/slow skeletal): Tnnc1<tm1.1Jrpi>/Tnnc1<tm1.1Jrpi> PMID:28235781
- Arl6 (ADP-ribosylation factor-like 6): Arl6<tm2Vcs>/Arl6<tm2Vcs> PMID:22139371
- Ntrk1 (neurotrophic tyrosine kinase, receptor, type 1): Ntrk1<tm1Bbd>/Ntrk1<tm1Bbd> PMID:8145823
- Mecp2 (methyl CpG binding protein 2): Mecp2<tm1.1Bird>/Y PMID:28159985
- Lep (leptin): Lep<ob>/Lep<ob> PMID:19103808
- Calca (calcitonin/calcitonin-related polypeptide, alpha): Calca<tm1Hku>/Calca<tm1Hku> PMID:11717154
- Edn1 (endothelin 1): Edn1<tm1Utj>/Edn1<+> PMID:10626068
- Prkaa2 (protein kinase, AMP-activated, alpha 2 catalytic subunit): Prkaa2<tm1.1Vio>/Prkaa2<tm1.1Vio> PMID:12511592
- Cela2a (chymotrypsin-like elastase family, member 2A): Cela2a<tm1Bdr>/Cela2a<tm1Bdr> PMID:28386233
- Cacna1b (calcium channel, voltage-dependent, N type, alpha 1B subunit): Cacna1b<tm1Ksw>/Cacna1b<tm1Ksw> PMID:11296258
- Acvrl1 (activin A receptor, type II-like 1): Acvrl1<tm1Enl>/Acvrl1<+> PMID:26398936
- Ache (acetylcholinesterase): Ache<tm1.1Hssh>/Ache<tm1.1Hssh> PMID:17038428
- Drd5 (dopamine receptor D5): Drd5<tm1Sib>/Drd5<tm1Sib> PMID:12486173

Further genes annotated to more specific terms (12):
Akap10, Ren1, Avpr1a, Maged1, Gpsm1, Cyp19a1, Adra1b, Oxt, Pirt, Fgf2, Ffar3, Agtr2

Identifier: MP:0004183
Parent terms: is a abnormal autonomic nervous system physiology
Child terms with annotated genes: abnormal baroreceptor physiology (10); abnormal sympathetic neuron physiology (3)
